mannosidase activity
Homo sapiens, Gene Ontology annotations

Catalysis of the hydrolysis of mannosyl compounds, substances containing a group derived from a cyclic form of mannose or a mannose derivative.

Identifier: GO:0015923
Parent terms: is a hydrolase activity, hydrolyzing O-glycosyl compounds
Child terms with annotated genes: alpha-mannosidase activity (14); beta-mannosidase activity (1)
Aspect: molecular function
Evidence codes: IEA electronic annotation; TAS traceable author statement

Genes annotated directly (4):
- MAN1A1 (mannosidase alpha class 1A member 1): enables, TAS PMID:8223597
- MAN2A1 (mannosidase alpha class 2A member 1): enables, IEA
- MAN2A2 (mannosidase alpha class 2A member 2): enables, IEA
- MAN2B2 (mannosidase alpha class 2B member 2): enables, IEA

Further genes annotated to more specific terms (11):
- EDEM1 (ER degradation enhancing alpha-mannosidase like protein 1)
- EDEM2 (ER degradation enhancing alpha-mannosidase like protein 2)
- EDEM3 (ER degradation enhancing alpha-mannosidase like protein 3)
- MAN1A2 (mannosidase alpha class 1A member 2)
- MAN1B1 (mannosidase alpha class 1B member 1)
- MAN1C1 (mannosidase alpha class 1C member 1)
- MAN2B1 (mannosidase alpha class 2B member 1)
- MAN2C1 (mannosidase alpha class 2C member 1)
- MANBA (mannosidase beta)
- MANEA (mannosidase endo-alpha)
- MANEAL (mannosidase endo-alpha like)
